Disease: mitochondrial DNA depletion syndrome 11
Species: Homo sapiens
Database: Alliance of Genome Resources disease annotations
Description: A mitochondrial DNA depletion syndrome that is characterized by onset in childhood or adulthood of progressive external ophthalmoplegia (PEO), muscle weakness and atrophy, exercise intolerance, and respiratory insufficiency due to muscle weakness, and has material basis in autosomal recessive inheritance of homozygous mutation in the mitochondrial genome maintenance exonuclease 1 gene on chromosome 20p11.
Identifier: DOID:0080129
Synonyms: MGME1-related condition; MTDPS11; progressive external ophthalmoplegia-myopathy-emaciation syndrome
Parent terms: is a autosomal recessive disease; is a mitochondrial DNA depletion syndrome; is a ophthalmoplegia; is a mitochondrial myopathy
Evidence codes: IAGP association of genotype and phenotype

Associated genes (1):
- MGME1 (mitochondrial genome maintenance exonuclease 1): implicated, IAGP
